monoacylglycerol lipase activity
Drosophila melanogaster, Gene Ontology annotations

Catalysis of the reaction: a monoacylglycerol + H2O = a fatty acid + glycerol + H+.

Identifier: GO:0047372
Parent terms: is a lipase activity; is a carboxylic ester hydrolase activity
Aspect: molecular function
Evidence codes: IBA biological aspect of ancestor; IDA direct assay; IEA electronic annotation; ISS sequence or structural similarity

Genes annotated directly (4):
- CG1309 (uncharacterized protein): enables, IBA
- Hsl (Hormone-sensitive lipase): enables, IEA; ISS
- Hydr1 (alpha/beta hydrolase 1): enables, IEA; IBA
- Hydr2 (alpha/beta hydrolase2): enables, IEA; IBA

Genes annotated directly: enables, ISS (5):
- CG5112 (uncharacterized protein)
- CG5191 (uncharacterized protein)
- CG7900 (uncharacterized protein)
- CG7910 (uncharacterized protein)
- CG8839 (uncharacterized protein)

Shown not to apply (1):
- Lip3 (Lipase 3): enables, IDA PMID:35821816
